Organism: Homo sapiens
Source: miEAA, NPInter precursor

microRNAs (12):
hsa-mir-107, hsa-mir-6807, hsa-mir-216b, hsa-mir-196a-2, hsa-mir-122, hsa-mir-320a, hsa-mir-222, hsa-mir-194-2, hsa-mir-6838, hsa-mir-191, hsa-mir-150, hsa-mir-4508

microRNA set: SRRM2
